# ESX1 (ESX homeobox 1)

Organism: Homo sapiens
Source: ChEA3 tissue library, circulatory
Content: genes co-expressed with the factor in samples of this tissue

Co-expressed genes (300):
RP11-761N21.2 SYT9 CTD-2313D3.1 CCNA1 CADM3 PLCB2 UBE2Q2P12 UBE2Q2P11 LRRC4B SRPX2 PCDHB8 ARHGDIG ITGA5 RFPL4A TGIF2-RAB5IF NRCAM GAB4 GABRA6 IL13RA2 FAM81B DKK3 AMTN RP11-1281K21.1 SERTM1 RP11-241F15.7
GALNT6 LRATD1 ESPNP RP11-5P18.10 XXBAC-BPG248L24.12 HES2 PRSS23 GPR37 IL9RP4 SNX18P26 HPSE CTSB ESM1 CHST1 RP5-903E17.2 NSG1 CTC-326K19.6 ZNF185 CLEC1B IL36A SRD5A2 RP11-241F15.1 ANKRD20A9P INSYN2B SEMA3G
KPLCE CEACAM7 OR10J1 TPP1 HEY2 PSAP PLA2G4C AC008694.3 GNS EFNB1 SLC17A6 OR6M1 HS6ST3 SNX18P12 SLC38A7 SLC25A51P2 TMEM35A ARHGAP36 ADTRP CYTL1 VN1R110P CD99P1 BNC1 PCDHB5 CTD-2319I12.10
SLC39A12 CEACAMP5 CABP5 SCAMP5 MMP10 TSBP1 VHLL VN1R67P DUSP22 LAMP1 RFPL4AL1 RASGRF2 RNASE9 MIMS2 IGKV1OR10-1 ASB17 PDCL2 SNRPCP8 TNFSF4 PLEKHB2 ITGB3 CCDC63 JSRP1 TPRG1L CAPN2
BAK1 CD59 EVA1C PLXNA2 VTA1P2 WDR37 AQP7P2 MARCHF4 POU4F1 RPL5P19 RP11-96J15.1 SYCE1 CD276 FAM222B LINC00266-2P CSH2 PODXL ADIG AC096582.9 WHR1B RP11-326A19.2 RP11-304C16.3 FOXD4L4 ABLIM3 SYT3
NLRP2B RP11-546B8.6 ATP5F1AP4 SPRED3 GJA5 ZDHHC5 CTXN3 NR1I2 TMEM121B IL33R MRGPRX2 CTD-3074O7.11 GSTM3P1 FTLP4 FSHB RP1-4G17.5 RP11-329A14.1 ANKRD52 FOXD4L6 CSN3 BP-2171C21.6 TIGAR NCR3LG1 ESPN OFD1P2Y
MFRP OR6M2P HMOX1 DUX4L46 ZSWIM6 PCDH1 RP11-578F21.9 TJP2 SPATS2 RNF121 ZNF702P TBC1D3P3 COL25A1 PTGER4P2 GTSF1L TMBIM1 EFCAB8 TTC29 COL4A1 VAT1 SLC22A14 GM2AP1 SLC46A3 SPMAP2L RPL12P7
MAP4K4 FKBP1A GAPDHP34 ANO10 ATOSB PTPRU RALA AP3M1 PCDHA2 IL27RA ATP6V0A1 NOMO2 PREX1 MCAM FOLR3 AADACP1 RP11-261C10.7 MGLL PEBP1P1 KLHL1 TM7SF3 SLITRK4 CKS1BP3 AC023283.1 RP11-959F10.6
RAI2 CTD-2207O23.10 P2RY2 RP11-586K12.13 HOXB4 MYH16 MPPED1 IL13RA1 IQCJ-SCHIP1 FIG4 CPNE7 QPCT MAN2B2 ACTBP14 PGF STIM1 CDIP1 MAN2A2 ZFP92 OR10G8 TP53I3 SMURF2 GPR4 KIAA0319L C19orf18
BNIP3P4 NPFFR2 TIPE3 HEXA ADAM1A RP11-603J24.9 ACHE PDIA2 TSPAN3 PNMA6A ADGRL4 LRRC66 FRMD4A EXTL3 PRMT2IP TMC6 PACC1 BCL2L13 TYRO3 MAP7D2 PGD RP11-18M17.1 CTB-167G5.7 MSN SLC29A1
PCDH12 BP-21264C1.1 TFEC GHRHR OR8D4 UGT2A2 NFE2L3 SPTLC1P1 SNRPEP4 MS4A5 PHETA1 ABCC11 TMEM140 MICB PTTG1IP GRB14 HHIP RP11-550F7.1 FURIN RP11-466G12.2 PCDHA6 SPNS1 OR1F1 ARB2BP CTD-2331H12.8
NOMO1 NLGN1 E2F7 SRP68P1 SULT4A1 ANKRD63 AP1S1 SLC37A1 DBNDD1 SELENOW IPO13 THSD4 ATP13A2 RP11-1223D19.2 PITRM1 CCDC9B ASS1P10 TAF7L S1PR1 LMBR1L RAB29 GLB1 COL4A2 SLC43A2 DCTN5
